Organism: Mus musculus
Source: DIANA-TarBase v9 (part 2 of 2)

Targets supported by HITS-CLIP, continued:
Adgrl2, Synrg, Prdm1, Rb1cc1, Klf3, Sp4, Tsc22d3, Gin1, Rsf1, Cecr2, Ptbp3, Mcm3ap, Wdr44, Pak2, Strn, Antxr2, Axl, Pbrm1, Ggnbp2, Serp1, Eml3, Haus1, Mapk1, Trp53inp1, Septin7,
Icmt, Cldn2, Tiam1, Kmt2a, Ahctf1, Pim3, Tent4b, Eif1a, Fam120c, Miso1, Slc31a2, Lclat1, Mrpl1, Zc3h12c, Gmeb2, Samd8, Tvp23b, Trim30a, Chordc1, Zxdb, Mcmbp, Dck, mt-Co1, Mkrn1, Lrrc8a,
Glo1, Csnk2b, C1qa, Pip4k2c, Npat, Suz12, Frmd6, Hjurp, Actr2, Prex1, Ptpn4, Mtln, Malt1, Luc7l3, Entpd7, Zfp280d, Eogt, Lmnb1, Cfap97, Ier5l, Gskip, Ap4e1, Mynn, Mbnl1, Zdhhc9,
Cdca3, Lamp1, Zfand5, Ttpal, Irf4, Csk, Mta2, Arl8b, Itpkb, Ppp4r2, Krcc1, Ptp4a1, Vps13a, Bad, Sh3bp2, Spopl, Kansl1, Pik3c2a, Mtnap1, Ywhah, Nrbp1, Zfp280b, Tmx1, Faf1, Lsm14a,
Rictor, Nedd9, Iars2, Ttc39b, Baz2a, Zfp654, G3bp1, Atp2b1, Ndrg2, Smchd1, Vps13c, Ctif, Taf12, Pnpla2, Herc6, Tmem168, Tex10, Pura, Il1r1, Xtbd1, Pias1, Txlna, Stim1, Usp53, Rpgrip1l,
Eif5, Tpcn2, Csnk1g3, AU040320, Snx5, Mars1, Tbc1d7, Il15, Sec16a, Trpm7, Ppp1r16b, Slc35d2, Naa15, Zmiz1, Dnmbp, Usp8, Zbtb20, Nol9, Itih2, Klhl9, Pkn2, Dennd4b, Rhoc, Parp14, Mier2,
Tlcd2, Stil, Ints8, Apool, Agl, Sec63, Selenoi, Acadvl, Tab2, Dnm1l, Osbpl11, Gak, Mindy2, Dido1, Pip4k2a, Tars3, Glcci1, Zfp101, Mier3, Fnta, P2ry10b, Foxa1, Sf3b3, Acer2, Sh3glb1,
Capn15, Zyg11b, Msantd4, Gtpbp8, Arglu1, Pptc7, P2rx4, Ddx1, Dnmt3a, Tnpo2, Rad51ap1, Zcchc10, Traf3ip2, Tnfsf10, Fubp1, Mtx2, Chst15, Fubp3, Pgm2l1, Megf9, Jag1, Sorbs2, Ercc6l2, Eif4a1, Serpina1b,
Tmem65, Grap2, Prkag2, Txnip, Gars1, Ralgps2, Etfa, Gxylt1, Leprotl1, Hsdl2, Larp4, Mcm5, Btbd1, Fosl2, Cbr1, Tmem60, Mfhas1, Sec62, Ngly1, Kdm6a, Snx17, Slx4, Mta1, Zfp598, Zpr1,
Zbtb35, Kdm3a, Usp19, Ncoa3, Itih4, Xrcc2, Nfx1, Zc3h12d, Gm37240, Herpud2, Tmem156, Vapa, Spart, Mmd, 2310022B05Rik, C4bp, Rhoq, Zfp207, Oga, Galnt6, Arl4a, Aplp2, Zfyve1, Pdia4, Fam76b,
Ctdspl2, Ppp3cc, Lrrc42, Msh6, Cox20, Rapgef4, Atp13a3, Jmjd6, Ing2, Gclc, Nfat5, Inpp1, Ugcg, Ccnf, Ets1, Fscn1, Nasp, Mettl9, Mtm1, Dhx40, Ube2b, Eps15, Lars2, Mgam, Bmi1,
Med24, Lbr, Slc35a3, Krit1, Atp11b, Atxn7l3, Cdc27, Stx7, Ppp1r12a, Pttg1ip, Cdkn2d, Dcun1d3, Mfn1, Hdlbp, Psip1, Slc17a6, Abcf2, Zcchc8, Ppig, Morf4l2, Nr1d2, Mafk, Cyp2c29, Zfyve16, Myo10,
Pdcd6ip, Uhrf2, Itgb8, Selenos, Rap1b, Otc, Glg1, Egfr, Stat6, Plcxd2, Cd28, Actr3, Btla, Ppp1r3b, Hltf, Tsc22d2, Coro1a, Epc2, Dennd11, Acvr2a, Ash1l, Ralgapa2, Tent4a, Wdfy4, Smc1a,
Syne1, Plekha5, Erlin1, Mrps6, Ppm1a, Blmh, Nbeal2, Pipox, Uso1, Ppt1, Fech, Morc3, Elp3, Sdc1, Cd34, Mtf2, Zfp318, Apaf1, Suco, Ralgapa1, Zfp652, Nbr1, Lfng, Tmc8, Ccnl1,
Prdm4, Pik3r1, Washc4, Sirt1, Kif2a, Zbtb38, Ypel5, Chml, Ythdc1, Rnf4, Edrf1

Targets supported by HITS-CLIP, RNA-Seq (166):
Abca1, Abcb4, Adam9, Adamts6, Adarb1, Agpat5, Akap7, Aldh6a1, Apobec3, Arhgef12, Arpc1a, Arrdc4, Atf6, Atg9a, Atp2b4, B9d1, Bkgd, Bltp3a, Bmpr2, Casp3, Cd47, Cdc42ep4, Cdk6, Cdkl5, Chsy1,
Clcn5, Cldnd1, Clic4, Cltc, Cpd, Cpped1, Crk, Ctnna1, Ctnnb1, Ctso, Cyba, Dcbld2, Degs1, Dennd4a, Dnajb14, Ech1, Eif2a, Ell2, Epas1, Ergic3, Ern1, Fam241a, Fam8a1, Fbxo30, Fgl2,
Fn1, Fntb, Furin, Gab2, Gas7, Gbp2, Gbp7, Gda, Ggact, Ggta1, Glul, Gm49339, Gna11, Golm2, Hbegf, Hbs1l, Heatr5a, Hes1, Hs2st1, Igf2bp3, Il12rb1, Il2ra, Itm2a, Itprid2, Kat2b,
Kdelr2, Laptm4a, Ldhd, Lgals8, Lmbrd2, Lpp, Lrba, Lrp12, Lrrc59, Maml3, Mapk9, Mgat4b, Mgst3, Mob1b, Mtmr10, Myo1c, Myo5a, Myo9a, Nck2, Nckap1, Nedd4, Nek6, Niban2, Nid2, Nol4l,
Npc1, Osm, Pak4, Papss2, Pcgf3, Pcgf5, Pcnx1, Pde3b, Pemt, Picalm, Plaat3, Pno1, Prelid3b, Prox1, Rab1a, Rnf130, Rnf141, Rnf149, Rnf152, Ro60, Rraga, Rras2, Rtraf, Runx2, Rxra,
Satb1, Scarb2, Sema7a, Serinc3, Setbp1, Skida1, Slc2a1, Slc31a1, Slc41a2, Slc49a4, Slc7a8, Smad5, Snd1, Stam2, Stat1, Stau1, Stx3, Sun1, Sypl1, Taok1, Tex2, Tfeb, Themis, Tm9sf2, Tmem123,
Tmem176b, Tmem59, Tmem63b, Tnfrsf4, Tpd52l2, Trim16, Trim44, Trps1, Tspan3, Tube1, Twf1, Vmp1, Vps54, Zbtb18, Zfp516, Zfp608

Targets supported by HITS-CLIP, RNA-Seq, qCLASH (11):
- Sowahc (sosondowah ankyrin repeat domain family member C)
- Abi2 (abl interactor 2)
- Tgfbr1 (transforming growth factor, beta receptor I)
- Lamc1 (laminin, gamma 1)
- Psmb2 (proteasome (prosome, macropain) subunit, beta type 2)
- Lrrc58 (leucine rich repeat containing 58)
- Herpud1 (homocysteine-inducible, endoplasmic reticulum stress-inducible, ubiquitin-like domain member 1)
- Slc39a1 (solute carrier family 39 (zinc transporter), member 1)
- Dyrk3 (dual-specificity tyrosine phosphorylation regulated kinase 3)
- Smpd1 (sphingomyelin phosphodiesterase 1, acid lysosomal)
- Tcf4 (transcription factor 4)

Targets supported by HITS-CLIP, qCLASH (83):
- Ubfd1 (ubiquitin family domain containing 1)
- Narf (nuclear prelamin A recognition factor)
- Mcl1 (myeloid cell leukemia sequence 1)
- Rab3gap2 (RAB3 GTPase activating protein subunit 2)
- Dot1l (DOT1 like histone lysine methyltransferase)
- Wee1 (WEE 1 homolog 1 (S. pombe))
- Asb13 (ankyrin repeat and SOCS box-containing 13)
- Sucla2 (succinate-Coenzyme A ligase, ADP-forming, beta subunit)
- Rbm39 (RNA binding motif protein 39)
- Eif4g2 (eukaryotic translation initiation factor 4, gamma 2)
- Lrp6 (low density lipoprotein receptor-related protein 6)
- Zfp871 (zinc finger protein 871)
- Tox (thymocyte selection-associated high mobility group box)
- Marf1 (meiosis regulator and mRNA stability 1)
- Rif1 (replication timing regulatory factor 1)
- Emc2 (ER membrane protein complex subunit 2)
- Cic (capicua transcriptional repressor)
- Mmadhc (methylmalonic aciduria (cobalamin deficiency) cblD type, with homocystinuria)
- Uqcrc1 (ubiquinol-cytochrome c reductase core protein 1)
- Jmjd8 (jumonji domain containing 8)
- Sft2d1 (SFT2 domain containing 1)
- Stk4 (serine/threonine kinase 4)
- Mtor (mechanistic target of rapamycin kinase)
- Cstf2 (cleavage stimulation factor, 3' pre-RNA subunit 2)
- Zfp87 (zinc finger protein 87)
- Atp5f1c (ATP synthase F1 subunit gamma)
- Nfxl1 (nuclear transcription factor, X-box binding-like 1)
- Irak1 (interleukin-1 receptor-associated kinase 1)
- Zbtb41 (zinc finger and BTB domain containing 41)
- Tnpo1 (transportin 1)
- Srsf6 (serine and arginine-rich splicing factor 6)
- Cyth1 (cytohesin 1)
- Brwd3 (bromodomain and WD repeat domain containing 3)
- Spcs3 (signal peptidase complex subunit 3 homolog (S. cerevisiae))
- Atrx (ATRX, chromatin remodeler)
- Brd7 (bromodomain containing 7)
- Cmpk1 (cytidine/uridine monophosphate kinase 1)
- Hbp1 (high mobility group box transcription factor 1)
- Ddx3x (DEAD box helicase 3, X-linked)
- Bzw1 (basic leucine zipper and W2 domains 1)
- Macf1 (microtubule-actin crosslinking factor 1)
- Clint1 (clathrin interactor 1)
- Ric1 (RAB6A GEF complex partner 1)
- Med1 (mediator complex subunit 1)
- Slc72a1 (solute carrier family 71 member 1)
- Vps13b (vacuolar protein sorting 13B)
- Rnf34 (ring finger protein 34)
- Vps37a (vacuolar protein sorting 37A)
- Atg4b (autophagy related 4B, cysteine peptidase)
- Bmp2k (BMP2 inducible kinase)
- Uba6 (ubiquitin-like modifier activating enzyme 6)
- Bdp1 (B double prime 1, subunit of RNA polymerase III transcription initiation factor IIIB)
- Rap2c (RAP2C, member of RAS oncogene family)
- Cdc25a (cell division cycle 25A)
- Prpf4b (pre-mRNA processing factor 4B)
- Ammecr1 (AMMECR nuclear protein 1)
- Zfp91 (zinc finger protein 91)
- Pdia3 (protein disulfide isomerase associated 3)
- Ubr5 (ubiquitin protein ligase E3 component n-recognin 5)
- Ubqln1 (ubiquilin 1)
- Fos (Fos proto-oncogene, AP-1 transcription factor subunit)
- Tnrc6a (trinucleotide repeat containing 6a)
- Tmem245 (transmembrane protein 245)
- Jmjd1c (jumonji domain containing 1C)
- B4galt1 (UDP-Gal:betaGlcNAc beta 1,4- galactosyltransferase, polypeptide 1)
- Agfg1 (ArfGAP with FG repeats 1)
- Arrdc3 (arrestin domain containing 3)
- Cpeb2 (cytoplasmic polyadenylation element binding protein 2)
- Ssr3 (signal sequence receptor, gamma)
- Edem3 (ER degradation enhancer, mannosidase alpha-like 3)
- Kif11 (kinesin family member 11)
- Usp32 (ubiquitin specific peptidase 32)
- Gatm (glycine amidinotransferase (L-arginine:glycine amidinotransferase))
- Appbp2 (amyloid beta precursor protein binding protein 2)
- Uhmk1 (U2AF homology motif (UHM) kinase 1)
- Iws1 (IWS1, SUPT6 interacting protein)
- Rest (RE1-silencing transcription factor)
- Kdm5b (lysine demethylase 5B)
- Srcap (Snf2-related CREBBP activator protein)
- Pdlim5 (PDZ and LIM domain 5)
- Setd2 (SET domain containing 2)
- Cert1 (ceramide transporter 1)
- Atf4 (activating transcription factor 4)

Targets supported by RNA-Seq (724):
1110059E24Rik 1700001K19Rik 2610042L04Rik 2900026A02Rik 4833439L19Rik 6430571L13Rik Abcb10 Abcg1 Abhd4 Acaa1b Ache Acot9 Acsl1 Actr1b Ada Adam8 Adamtsl2 Adamtsl4 Adck5 Add2 Adgrg1 Adgrg3 Adgrg5 Adpgk Agpat4
Ahcy Ahcyl2 Ahr Ajm1 Akr1c18 Akt1s1 Alcam Aldh16a1 Alg14 Alms1 Amigo2 Amotl1 Amph Anapc16 Ank1 Ankrd33b Anks6 Apobec1 Apobec2 Apol7e Aqp1 Arhgap21 Arhgap23 Arhgap33 Arhgap35
Ark2c Arl1 Arl5a Arl6 Arnt2 Arpp21 Asap3 Asb8 Asns Asph Atf5 Atosb Atp1b2 Atp2b2 Atp6v0a1 Atp6v1e1 Atrn Atrnl1 B3gnt8 B4galt6 Bag3 Bank1 Bbc3 Bbs1 Bckdha
Bcl2l1 Bcl2l15 Bcl3 Birc2 Bmp1 Bmpr1a Bod1 Brsk1 Bsg Btnl4 C1qtnf12 C5ar2 Ca1 Ca2 Cacnb3 Cacnb4 Cad Capg Capn5 Carhsp1 Cask Casp1 Catsperg1 Cavin1 Cbx7
Ccdc102a Ccdc146 Ccdc184 Ccdc74a Ccdc88a Ccdc9b Ccn4 Ccne1 Ccr2 Ccr9 Cd151 Cd248 Cd24a Cd27 Cd274 Cd6 Cd80 Cd99l2 Cdc25c Cdc42bpa Cdhr3 Cdkn1c Cdkn2a Cdkn2b Cdkn2c
Celf5 Cep85 Cercam Ces2g Cfap45 Cfap77 Cfl2 Chmp3 Chst11 Cib2 Cip2a Cish Cited4 Ckap4 Ckb Clba1 Clca3a1 Clic5 Clta Cmtm7 Cndp2 Cog4 Col18a1 Comt Cops7a
Coro1c Coxfa4l3 Cpe Cpq Crispld2 Crtap Csad Ctnnbip1 Ctsf Ctsw Cubn Cuedc2 Cyb561 Cyb5a Cyb5b Cyb5r3 Cyp11a1 Cyp20a1 Cysltr1 Cysltr2 D630045J12Rik Dact2 Dcakd Ddt Dgat2
Dgcr6 Dio2 Dip2c Disp1 Dkk3 Dnajc25 Dnal4 Dnpep Dock3 Dok1 Dscam Dsp Dstn Dusp16 E2f2 Ece1 Ecm1 Eef2k Eepd1 Eif4e3 Eif5a Elane Elfn1 Elfn2 Emilin1
Emp1 Enah Endod1 Eng Eno3 Enox2 Entpd1 Eomes Epb41l1 Ephb6 Epn2 Epor Ermap Ermn Etfb Etv6 Evi5 Eya1 F2r F830016B08Rik Fabp5 Fads2 Fam114a1 Fam117a Fam135a
Fam163b Fam167a Fam20a Fam78b Fbln2 Fbxo44 Fbxo6 Fer Fez2 Fggy Fkbp5 Flot1 Fmn1 Fnip2 Frmd4a Fsd1l Fzd10 Fzd6 Gadd45g Galc Galk1 Gata1 Gatc Gbp11 Gbp3
Gbp4 Gbp5 Gcm2 Gcsh Gfpt2 Gkap1 Glb1l Glipr2 Glis2 Glrx Gm21970 Gm2a Gm3164 Gm3173 Gm3252 Gm4841 Gm5796 Gm7592 Gmds Gna12 Gnaq Gng12 Gng2 Got2 Gpc1
Gphn Gpnmb Gpr146 Gpr15 Gpr83 Gpx4 Grin2d Grina Grk5 Grtp1 Gsap Gsdmc4 Gsdme Gsn Gsto1 Gstt1 Gzma Gzmb Gzmk H1f0 H1f10 H1f2 H2-DMa H2-Q4 H2-T22
H2-T23 H2ac19 H2bc21 H2bc4 H2bc8 Hadhb Haspin Havcr2 Hectd2 Hecw1 Hemk1 Hmga1 Hmga1b Homer2 Hoxb3 Hsf2bp Hspa12a Hspg2 Ica1l Ier3 Ifi211 Ifitm2 Ifitm3 Ifngr1 Ift57
Iftap Igfbp4 Igsf3 Igsf9 Igtp Iigp1 Iigp1c Il10ra Il12rb2 Il15ra Il17rb Il1r2 Il2rb Il4 Il7 Inava Inpp5a Insl6 Insrr Intu Iqgap2 Irak1bp1 Isg20 Itgae Itgav
Itgb7 Itih5 Itpk1 Itpka Jaml Jcad Jmjd7 Kank3 Kcnab3 Kcnip3 Kcnj15 Kcnk5 Kcnk6 Kctd14 Kctd17 Kdelr1 Kel Khdc1a Kit Klf1 Klf12 Klhdc10 Klhl4 Klrg1 Ky
Kynu Lacc1 Lad1 Lama5 Large1 Lcn10 Lilrb4a Lilrb4b Lipe Lipm Lmf1 Lmna Lmo2 Lmo4 Lonrf1 Lpin2 Lrfn1 Lrrc8b Lrrk1 Ltb4r1 Ltbp4 Lurap1 Luzp1 Ly6a Ly6d
Lynx1 Lztfl1 Mad1l1 Madcam1 Manbal Maoa Map3k20 Map3k6 Map3k8 Mapkapk2 Mapkapk3 Mbd5 Mcf2l Mef2c Meis1 Metrnl Mfsd2b Micall2 Misp3 Mocs1 Mpo Mras Mrfap1 Mrpl27 Mrpl53
Mt1 Mt2 Mtch1 Mtmr11 Mtmr2 Mtmr9 Muc13 Muc20 Muc3a Mul1 Mvp Myb Myo1d Nab1 Naga Nav1 Naxd Ncald Nckap5 Ncmap Ncoa7 Ndrg1 Ndufb1 Neb Nfic
Nfix Nfkbie Nhsl3 Nin Nipa2 Nkg7 Nlgn2 Nlrp10 Nmur1 Nphp1 Nqo1 Nrm Nrp2 Nt5dc2 Nt5m Ntn1 Ntrk1 Nynrin Oaf Ogfrl1 Or2v1 Ormdl3 Osbpl1a Osbpl3 Oscp1
Otos Padi2 Padi3 Palm3 Pals2 Pard3b Pard6g Parm1 Parp12 Parvb Pbx1 Pcdhga6 Pcsk4 Pcx Pcyt1a Pdgfb Pdlim4 Pdxdc1 Peli2 Penk Perp Pex39 Pglyrp2 Pgrmc1 Pigz
Pik3r3 Pkdcc Pkig Pklr Plac8 Plag1 Plcb3 Plekhd1 Plekhf1 Plin2 Plp2 Plp2rt Plscr3 Plxdc1 Plxdc2 Plxnd1 Pmepa1 Pnpla8 Podxl Pole3 Poln Ppa1 Pparg Ppfibp1 Ppm1l
Ppp1r21 Ppp2r3a Ppp3ca Prkar1b Prodh Pros1 Psma2 Psmb10 Psmb8 Ptdss2 Ptgfrn Ptgir Ptms Ptpn1 Ptpn14 Ptpn9 Pycr1 Rab12 Rab2a Rab3ip Racgap1 Rapgef3 Raph1 Rarg Rasal2
Rasip1 Rbfox2 Rcn1 Rgs12 Rhag Rims3 Rln3 Rnaseh2b Rnf128 Rnf19b Rnf24 Rnh1 Rom1 Rragd Rrbp1 Rsph9 Rtkn Rundc3a Runx3 S100a6 Sack1g Samd3 Sash1 Sbf2 Scd2
Scin Scn1b Scn4b Scnn1a Sdc4 Sdhaf1 Selenon Septin10 Septin8 Serinc1 Serinc5 Serpinb6a Serpinb9 Sh3pxd2b Shisa3 Sipa1l2 Slc22a13b Slc35b1 Slc35f5 Slc35f6 Slc37a3 Slc43a1 Slc43a2 Slc45a3 Slc67a2
Slc6a9 Slc9d1 Slco2a1 Smim3 Smim7 Smo Smug1 Smyd2 Snai3 Socs2 Socs3 Sorcs1 Sord Sox12 Sp140 Sp140l2 Spaca6 Spag16 Spata7 Specc1 Spef2 Spire1 Spns3 Spo11 Spock2
Spred3 Sptbn4 Src St6galnac4 Stab1 Stap1 Stau2 Steap3 Stimate Stk32c Ston2 Stra6 Strip2 Stx12 Sumo3 Syngap1 Syp Sytl3 Tafa3 Tal1 Tap1 Tap2 Tapbpl Tbc1d16 Tcn2
Tctn1 Tfpi Tfr2 Tgfb3 Tgm2 Tgtp1 Timp2 Tjp1 Tlcd4 Tle2 Tm2d2 Tm4sf5 Tmem132a Tmem151b Tmem158 Tmem176a Tmem40 Tmem9 Tnfrsf11a Tnfrsf18 Tnfrsf1a Tnfrsf9 Tph1 Tpi1 Tpm4
Treml2 Treml6 Trex1 Trim24 Trnp1 Trp53i11 Trp73 Tsen34 Tspoap1 Ttyh2 Tubal3 Txndc16 Txndc17 Txndc5 Ube2e2 Ucp2 Unc79 Uqcr11 Usp27x Usp46 Ust Uxs1 Vamp3 Vangl1 Vars1
Vash1 Vegfc Vim Vopp1 Vwf Wars1 Wdpcp Wdr35 Wdr45b Whrn Wipi1 Wls Xxylt1 Yes1 Ywhae Zbed3 Zbtb46 Zcchc24 Zdhhc1 Zdhhc14 Zfp1 Zfp532 Zfp629 Zfta

Targets supported by RNA-Seq, qCLASH (10):
- Anln (anillin, actin binding protein)
- Bpnt2 (3'(2'), 5'-bisphosphate nucleotidase 2)
- Dynlt1b (dynein light chain Tctex-type 1B)
- Hspa4l (heat shock protein 4 like)
- Id2 (inhibitor of DNA binding 2)
- Psma5 (proteasome subunit alpha 5)
- Psmc1 (protease (prosome, macropain) 26S subunit, ATPase 1)
- Rps27l (ribosomal protein S27-like)
- Ube2e3 (ubiquitin-conjugating enzyme E2E 3)
- Xpr1 (xenotropic and polytropic retrovirus receptor 1)

Targets supported by qCLASH (73):
Actr10 Arl8a Arpc5 Atp6v0e Bccip Bnip1 Btf3l4b Btg2 Calm2 Cat Ccnc Cd2ap Clec2d Colec12 Cth Dexi Dlec1 Dynlt1c Ell Git2 Gmps H2-Q6 Hif1an Hoxd1 Il9r
Isy1 Jazf1 Kctd3 Kif20b Klhl2 Lmbr1l Lpgat1 Mblac2 Metap2 Mgat2 Morc2a Mrpl32 mt-Nd5 Mtfr2 Mtpn Mtss1 Nbas Ndc1 Necap2 Nucleolin Nufip2 Pard3 Phtf1 Pofut1 Ppp4r1
Prss36 Psmd13 Ptma Ptprt Rab40c Rimkla Rps27a Scpep1 Slc17a5 Slc3a2 Snx27 Sumo2 Taf1b Tdg Tmem38b Tmem72 Ttc17 Urb1 Vta1 Ybx3 Zfp433 Zfp513 Zfp622

microRNA: mmu-miR-142a-5p
